oligopeptide transmembrane transporter activity
Bos taurus, Gene Ontology annotations

Enables the transfer of oligopeptides from one side of a membrane to the other. Oligopeptides are molecules that contain a small number (2 to 20) of amino-acid residues connected by peptide linkages.

Identifier: GO:0035673
Parent terms: is a transmembrane transporter activity
Child terms with annotated genes: ABC-type oligopeptide transporter activity (1); tripeptide transmembrane transporter activity (5); dipeptide transmembrane transporter activity (5)
Aspect: molecular function
Evidence codes: IEA electronic annotation

Genes annotated directly (2):
- SLC15A2 (solute carrier family 15 member 2): enables, IEA
- SLC15A1 (solute carrier family 15 member 1): enables, IEA

Further genes annotated to more specific terms (9):
ABCB9, ABCC1, ABCC5, GJA1, MFSD1, SLC15A3, SLC15A4, SLC25A39, SLC25A40
